Phenotype: normal histone H4-K20 dimethylation during vegetative growth
Species: Schizosaccharomyces pombe
Database: PomBase single-locus phenotype annotations
Description: A cellular process phenotype observed in the vegetative growth phase of the life cycle in which dimethylation of lysine at position 20 of histone H4 is normal (i.e. indistinguishable from wild type).
Identifier: FYPO:0004221
Synonyms: normal histone H4 K20 dimethylation during vegetative growth; normal histone H4K20me2 during vegetative growth; normal histone lysine H4 K20 dimethylation during vegetative growth
Parent terms: is a normal histone methylation during vegetative growth

Genes whose perturbation gives this phenotype (1):
- pdp1 (PWWP domain protein Pdp1): pdp1-F94A (amino_acid_mutation, Endogenous, western blot used in manual assertion) PMID:19250904; pdp1-W66A (amino_acid_mutation, Endogenous, western blot used in manual assertion) PMID:19250904; pdp1-W65A (amino_acid_mutation, Endogenous, western blot used in manual assertion) PMID:19250904; 1 more
